Organism: Homo sapiens
Source: Rat Genome Database disease ontology annotations
Evidence codes: EXP inferred from experiment; IAGP association of genotype and phenotype

Genes annotated directly (54):
- GNRH1 (gonadotropin releasing hormone 1): EXP from CTD PMID:12910066
- FGFR2 (fibroblast growth factor receptor 2): IAGP from ClinVar PMID:11781872
- MPI (mannose phosphate isomerase): IAGP from ClinVar PMID:25741868
- TACR1 (tachykinin receptor 1): EXP from CTD PMID:15680276
- HMBS (hydroxymethylbilane synthase): IAGP from ClinVar PMID:11013452
- NOD2 (nucleotide binding oligomerization domain containing 2): IAGP from ClinVar PMID:25741868
- AIRE (autoimmune regulator): IAGP from ClinVar PMID:25741868
- IGF1R (insulin like growth factor 1 receptor): IAGP from ClinVar PMID:25741868
- ACADM (acyl-CoA dehydrogenase medium chain): IAGP from ClinVar PMID:11346377
- AGXT (alanine--glyoxylate aminotransferase): IAGP from ClinVar PMID:25741868
- ASPG (asparaginase): EXP from CTD PMID:2187653
- TCF20 (transcription factor 20): IAGP from ClinVar PMID:25741868
- ACTG1 (actin gamma 1): IAGP from ClinVar PMID:25741868
- NALCN (sodium leak channel, non-selective): IAGP from ClinVar PMID:25683120
- CYP11B1 (cytochrome P450 family 11 subfamily B member 1): IAGP from ClinVar PMID:25741868
- MT-TL1 (mitochondrially encoded tRNA leucine 1 (UUA/G)): IAGP from ClinVar PMID:10799437
- EFEMP1 (EGF-like fibulin extracellular matrix protein 1): IAGP from ClinVar PMID:28492532
- FBP1 (fructose-bisphosphatase 1): IAGP from ClinVar PMID:23881342
- DLD (dihydrolipoamide dehydrogenase): IAGP from ClinVar PMID:11186938
- FRA10AC1 (FRA10A associated CGG repeat 1): IAGP from ClinVar PMID:25741868
- FUT2 (fucosyltransferase 2 (H blood group)): onset, IAGP PMID:30376117
- SPTBN1 (spectrin beta, non-erythrocytic 1): IAGP from ClinVar PMID:25741868
- ABL1 (ABL proto-oncogene 1, non-receptor tyrosine kinase): IAGP from ClinVar PMID:25741868
- MYBPC3 (myosin binding protein C3): IAGP from ClinVar PMID:15519027
- ZNFX1 (zinc finger NFX1-type containing 1): IAGP from ClinVar PMID:25741868
- PYY (peptide YY): EXP from CTD PMID:33581213
- POGZ (pogo transposable element derived with ZNF domain): IAGP from ClinVar PMID:26077850
- LPL (lipoprotein lipase): IAGP from ClinVar PMID:25034063
- ABCB1 (ATP binding cassette subfamily B member 1): EXP from CTD PMID:21840870
- ASS1 (argininosuccinate synthase 1): IAGP from ClinVar PMID:12815590; IAGP from ClinVar PMID:16475226
- ABCB11 (ATP binding cassette subfamily B member 11): IAGP from ClinVar PMID:18395098
- MMACHC (metabolism of cobalamin associated C): IAGP from ClinVar PMID:25741868
- ALG3 (ALG3 alpha-1,3- mannosyltransferase): IAGP from ClinVar PMID:25741868
- NSD1 (nuclear receptor binding SET domain protein 1): IAGP from ClinVar PMID:12464997
- CFTR (CF transmembrane conductance regulator): IAGP from ClinVar PMID:25741868
- IFNG (interferon gamma): EXP from CTD PMID:3091246
- SAMD9L (sterile alpha motif domain containing 9 like): IAGP from ClinVar PMID:25741868
- SIN3A (SIN3 transcription regulator family member A): IAGP from ClinVar PMID:25741868
- ACTG2 (actin gamma 2, smooth muscle): IAGP from ClinVar PMID:25741868
- DBT (dihydrolipoamide branched chain transacylase E2): IAGP from ClinVar PMID:16579849
- CACNA1A (calcium voltage-gated channel subunit alpha1 A): IAGP from ClinVar PMID:26467025
- AR (androgen receptor): IAGP from ClinVar PMID:10359561
- SAMD9 (sterile alpha motif domain containing 9): IAGP from ClinVar PMID:25741868
- SLC25A46 (solute carrier family 25 member 46): IAGP from ClinVar PMID:25741868
- ANO5 (anoctamin 5): IAGP from ClinVar PMID:28492532
- CLCNKB (chloride voltage-gated channel Kb): IAGP from ClinVar PMID:25741868
- EHMT1 (euchromatic histone lysine methyltransferase 1): IAGP from ClinVar PMID:25741868
- TAC1 (tachykinin precursor 1): EXP from CTD PMID:31738934
- IFNA2 (interferon alpha 2): EXP from CTD PMID:8759893
- KCNA1 (potassium voltage-gated channel subfamily A member 1): IAGP from ClinVar PMID:28492532
- TUBB4A (tubulin beta 4A class IVa): IAGP from ClinVar PMID:22791712
- SLC37A4 (solute carrier family 37 member 4): IAGP from ClinVar PMID:25741868
- TMPRSS15 (transmembrane serine protease 15): IAGP from ClinVar PMID:11719902
- KDM5C (lysine demethylase 5C): IAGP from ClinVar; IAGP from ClinVar PMID:19826449

Genes annotated directly: IAGP from ClinVar (9):
SMC1A HIVEP2 SHANK3 KMT2A TAF1 MEGF10 MTOR SLC16A1 AMN

Further genes annotated to more specific terms (12):
- HEXB (hexosaminidase subunit beta)
- MVK (mevalonate kinase)
- MRTFB (myocardin related transcription factor B)
- PSMB9 (proteasome 20S subunit beta 9)
- VWF (von Willebrand factor)
- SELENON (selenoprotein N)
- TRPM4 (transient receptor potential cation channel subfamily M member 4)
- COL1A1 (collagen type I alpha 1 chain)
- PUS7 (pseudouridine synthase 7)
- GDF15 (growth differentiation factor 15)
- UGP2 (UDP-glucose pyrophosphorylase 2)
- CCDC39 (coiled-coil domain 39 molecular ruler complex subunit)

Disease: Vomiting
The forcible expulsion of the contents of the STOMACH through the MOUTH.
Identifier: DOID:9008385
Synonyms: Emesis
Parent terms: is a Digestive Signs and Symptoms
Child terms with annotated genes: Cyclic Vomiting Syndrome (1); Morning Sickness (10); Hematemesis (2)
